# peptidoglycan transport

Organism: Candida albicans SC5314
Source: Gene Ontology annotations
Aspect: biological process
Evidence codes: IMP mutant phenotype

The directed movement of peptidoglycans, a class of glycoconjugates found in bacterial cell walls, into, out of or within a cell, or between cells, by means of some agent such as a transporter or pore.

Genes annotated directly (4):
- OPT1 (oligopeptide transporter): acts upstream of or within, IMP PMID:40695824
- OPT2 (Opt2p): acts upstream of or within, IMP PMID:40695824
- OPT3 (Opt3p): acts upstream of or within, IMP PMID:40695824
- OPT4 (Opt4p): acts upstream of or within, IMP PMID:40695824

Identifier: GO:0015835
Synonyms: murein transport
Parent terms: is a nitrogen compound transport; is a carbohydrate derivative transport
